# progressive myoclonus epilepsy

Organism: Homo sapiens
Source: DISEASES (Jensen lab), knowledge channel; confidence from 1 to 5

A variable age at onset electroclinical syndrome characterized by a relentlessly progressive disease course until death.

Genes annotated directly: confidence 5, MedlinePlus (5):
- CSTB (cystatin B)
- EPM2A (EPM2A glucan phosphatase, laforin)
- NHLRC1 (NHL repeat containing E3 ubiquitin protein ligase 1)
- PRICKLE1 (prickle planar cell polarity protein 1)
- SCARB2 (scavenger receptor class B member 2)

Further genes annotated to more specific terms (12):
MT-TT, ATN1, MT-TS1, TWNK, MT-TH, MT-TS2, ASAH1, MT-TL1, MT-TF, POLG, MT-TP, MT-TK

Identifier: DOID:891
Synonyms: atypical inclusion body disease; atypical inclusion-body diseases; Biotin-Responsive Encephalopathies; Biotin Responsive Encephalopathy; Familial Progressive Myoclonic Epilepsy; May White syndrome
Parent terms: is a variable age at onset electroclinical syndrome; is a Myoclonic Epilepsies
Child terms with annotated genes: dentatorubral-pallidoluysian atrophy (1); sensory ataxic neuropathy, dysarthria, and ophthalmoparesis (2); progressive myoclonus epilepsy 4 (1); spinal muscular atrophy with progressive myoclonic epilepsy (1); MERRF Syndrome (8); Lafora disease (2); Unverricht-Lundborg syndrome (2)
